Organism: Homo sapiens
Source: Human Phenotype Ontology gene annotations

Genes with this phenotype in their diseases (2):
- IFT56 (intraflagellar transport 56): biliary, renal, neurologic, and skeletal syndrome (OMIM:619534, 1/6)
- MYH11 (myosin heavy chain 11): megacystis-microcolon-intestinal hypoperistalsis syndrome 2 (OMIM:619351, 1/1)

Phenotype: Bidirectional shunt
Pattern of blood flow in the heart that deviates from the normal circuit of the circulatory system from both right side of the heart to the left and vice versa.
Identifier: HP:0012383
Parent terms: is a Cardiac shunt
